# tularemia

Organism: Mus musculus
Source: Rat Genome Database disease ontology annotations
Evidence codes: IEP expression pattern; IMP mutant phenotype

A primary bacterial infectious disease that has material basis in Francisella tularensis, which is transmitted by dog tick bite (Dermacentor variabilis), transmitted by deer flies (Chrysops sp) or transmitted by contact with infected animal tissues.

Genes annotated directly (6):
- Cd86 (CD86 antigen): IEP PMID:16272336
- Cxcl2 (C-X-C motif chemokine ligand 2): IEP PMID:21277990
- Ifng (interferon gamma): IEP PMID:26853540
- Il17a (interleukin 17A): IMP PMID:20585449
- Il23a (interleukin 23, alpha subunit p19): IMP PMID:25296161
- Mmp9 (matrix metallopeptidase 9): IMP PMID:17202364

Further genes annotated to more specific terms (1):
Ido1

Identifier: DOID:2123
Synonyms: Francisella tularensis infection; tularemias
Parent terms: is a primary bacterial infectious disease; is a Gram-Negative Bacterial Infections
Child terms with annotated genes: pneumonic tularemia (1)
